transcription initiation-coupled chromatin remodeling
Candida dubliniensis CD36, Gene Ontology annotations

An epigenetic mechanism of regulation of gene expression that involves chromatin remodeling to capacitate gene expression by either modifying the chromatin fiber, the nucleosomal histones, or the DNA.

Identifier: GO:0045815
Synonyms: chromatin-mediated maintenance of transcription; epigenetic maintenance of chromatin in transcription-competent conformation; maintenance of chromatin in transcription-competent conformation; transciptional initiation-coupled chromatin remodeling; transcription initiation coupled chromatin remodeling; transcription initiation coupled chromatin remodelling
Parent terms: is a positive regulation of gene expression, epigenetic; part of transcription initiation at RNA polymerase II promoter
Aspect: biological process
Evidence codes: IEA electronic annotation

Genes annotated directly (2):
- CD36_03160 (chromatin-remodeling ATPase): acts upstream of or within, IEA
- GCN5 (histone acetyltransferase): acts upstream of or within, IEA
